microRNA set: GO0050905 neuromuscular process
Species: Mus musculus
Database: miEAA, miRWalk GO mature

microRNAs (20):
mmu-let-7b-5p mmu-miR-10b-5p mmu-mir-132 mmu-miR-132-3p mmu-miR-136-5p mmu-miR-149-5p mmu-miR-15a-5p mmu-miR-17-5p mmu-miR-223-3p mmu-miR-24-3p mmu-miR-26a-5p mmu-miR-297a-5p mmu-miR-30e-5p mmu-miR-324-3p mmu-miR-34b-5p mmu-miR-362-5p mmu-miR-425-5p mmu-miR-451a mmu-miR-7b-5p mmu-miR-9-5p
